Organism: Mus musculus (genes given as human orthologs)
Source: Harmonizome dataset MPO Gene-Phenotype Associations
Set type: phenotype
Association: gene-phenotype associations from phenotyping studies of knockout mice
Measurement: association by various assays depending on phenotype

Genes (11):
HAND2, TDG, ALDH1A2, GTF2IRD1, FOXO1, MYCN, GTF2I, MECOM, KIF3A, VEGFA, SF3B2

Gene list: pharyngeal arch hypoplasia
underdevelopment or reduced size of the transient structures of the embryo that develop into regions of the head, neck and ears, usually due to reduced cell number (Mammalian Phenotype Ontology, MP_0003873)
Link: http://www.informatics.jax.org/searches/Phat.cgi?id=MP:0003873
